hsa-miR-3939
Homo sapiens, Enrichr library TargetScan microRNA 2017

Set type: predicted targets of a microRNA
Resource: http://www.targetscan.org/

Genes (128):
- ACKR2 (atypical chemokine receptor 2)
- AGA (aspartylglucosaminidase)
- APOBEC3F (apolipoprotein B mRNA editing enzyme catalytic subunit 3F)
- APOL6 (apolipoprotein L6)
- ARFGAP1 (ARF GTPase activating protein 1)
- ARK2C (arkadia (RNF111) C-terminal like ring finger ubiquitin ligase 2C)
- ATP6V0D1 (ATPase H+ transporting V0 subunit d1)
- ATRN (attractin)
- BAHCC1 (BAH domain and coiled-coil containing 1)
- BCL2L1 (BCL2 like 1)
- BDNF (brain derived neurotrophic factor)
- BICD2 (BICD cargo adaptor 2)
- C8orf82 (chromosome 8 open reading frame 82)
- CBFA2T3 (CBFA2/RUNX1 partner transcriptional co-repressor 3)
- CCNL2 (cyclin L2)
- CDC42BPB (CDC42 binding protein kinase beta)
- CDKN2A (cyclin dependent kinase inhibitor 2A)
- CEBPA (CCAAT enhancer binding protein alpha)
- CISD2 (CDGSH iron sulfur domain 2)
- CRY2 (cryptochrome circadian regulator 2)
- DAGLA (diacylglycerol lipase alpha)
- DDX31 (DEAD-box helicase 31)
- DHCR7 (7-dehydrocholesterol reductase)
- DIRAS1 (DIRAS family GTPase 1)
- DNAJC27 (DnaJ heat shock protein family (Hsp40) member C27)
- DTX4 (deltex E3 ubiquitin ligase 4)
- E2F1 (E2F transcription factor 1)
- EEPD1 (endonuclease/exonuclease/phosphatase family domain containing 1)
- ELK4 (ETS transcription factor ELK4)
- FAM171A1 (family with sequence similarity 171 member A1)
- FAM43A (family with sequence similarity 43 member A)
- FAM89B (family with sequence similarity 89 member B)
- FBXL18 (F-box and leucine rich repeat protein 18)
- FIZ1 (FLT3 interacting zinc finger 1)
- FLT4 (fms related receptor tyrosine kinase 4)
- FOSB (FosB proto-oncogene, AP-1 transcription factor subunit)
- GFUS (GDP-L-fucose synthase)
- GPSM2 (G protein signaling modulator 2)
- GRM5 (glutamate metabotropic receptor 5)
- GRN (granulin precursor)
- H1-0 (H1.0 linker histone)
- HERC2 (HECT and RLD domain containing E3 ubiquitin protein ligase 2)
- HIC2 (HIC ZBTB transcriptional repressor 2)
- HMGB3 (high mobility group box 3)
- HMX2 (H6 family homeobox 2)
- HOXB9 (homeobox B9)
- HPS4 (HPS4 biogenesis of lysosomal organelles complex 3 subunit 2)
- IGFBP4 (insulin like growth factor binding protein 4)
- IL36G (interleukin 36 gamma)
- INKA2 (inka box actin regulator 2)
- JADE1 (jade family PHD finger 1)
- KAZN (kazrin, periplakin interacting protein)
- KCNE4 (potassium voltage-gated channel subfamily E regulatory subunit 4)
- KDM2A (lysine demethylase 2A)
- KIAA0319L (KIAA0319 like)
- KLHL21 (kelch like family member 21)
- LCNL1 (lipocalin like 1)
- LDLRAD4 (low density lipoprotein receptor class A domain containing 4)
- LGI4 (leucine rich repeat LGI family member 4)
- LHFPL3 (LHFPL tetraspan subfamily member 3)
- MAFB (MAF bZIP transcription factor B)
- MAU2 (MAU2 sister chromatid cohesion factor)
- MCEMP1 (mast cell expressed membrane protein 1)
- MELTF (melanotransferrin)
- MID1IP1 (MID1 interacting protein 1)
- MYO5A (myosin VA)
- MYO9B (myosin IXB)
- NACC2 (NACC family member 2)
- NCS1 (neuronal calcium sensor 1)
- NEBL (nebulette)
- NME3 (NME/NM23 nucleoside diphosphate kinase 3)
- NPTX1 (neuronal pentraxin 1)
- NRG3 (neuregulin 3)
- NRTN (neurturin)
- NYNRIN (NYN domain and retroviral integrase containing)
- OSBPL5 (oxysterol binding protein like 5)
- PDXK (pyridoxal kinase)
- PDXP (pyridoxal phosphatase)
- PEA15 (proliferation and apoptosis adaptor protein 15)
- PGAP3 (post-GPI attachment to proteins phospholipase 3)
- PIK3CD (phosphatidylinositol-4,5-bisphosphate 3-kinase catalytic subunit delta)
- PKP1 (plakophilin 1)
- PLA2G4F (phospholipase A2 group IVF)
- POMT2 (protein O-mannosyltransferase 2)
- PRICKLE4 (prickle planar cell polarity protein 4)
- PRMT8 (protein arginine methyltransferase 8)
- PTGES (prostaglandin E synthase)
- RAPGEF1 (Rap guanine nucleotide exchange factor 1)
- RARA (retinoic acid receptor alpha)
- RCOR1 (REST corepressor 1)
- RGS12 (regulator of G protein signaling 12)
- RNF213 (ring finger protein 213)
- RPH3AL (rabphilin 3A like (without C2 domains))
- SASH1 (SAM and SH3 domain containing 1)
- SCIN (scinderin)
- SEC22A (SEC22 homolog A, vesicle trafficking protein)
- SEMA4D (semaphorin 4D)
- SEMA6B (semaphorin 6B)
- SF1 (splicing factor 1)
- SFT2D3 (SFT2 domain containing 3)
- SHROOM2 (shroom family member 2)
- SIK1 (salt inducible kinase 1)
- SLC45A4 (solute carrier family 45 member 4)
- SNPH (syntaphilin)
- SOST (sclerostin)
- SOX1 (SRY-box transcription factor 1)
- SOX13 (SRY-box transcription factor 13)
- SPATC1L (spermatogenesis and centriole associated 1 like)
- SPHK2 (sphingosine kinase 2)
- SPOPL (speckle type BTB/POZ protein like)
- SSTR1 (somatostatin receptor 1)
- TASP1 (taspase 1)
- TBL1X (transducin beta like 1 X-linked)
- THRB (thyroid hormone receptor beta)
- TIFA (TRAF interacting protein with forkhead associated domain)
- TMEM164 (transmembrane protein 164)
- TMEM170B (transmembrane protein 170B)
- TNFRSF14 (TNF receptor superfamily member 14)
- TRPV3 (transient receptor potential cation channel subfamily V member 3)
- UBALD1 (UBA like domain containing 1)
- UBL3 (ubiquitin like 3)
- UBL4A (ubiquitin like 4A)
- UBN1 (ubinuclein 1)
- USP5 (ubiquitin specific peptidase 5)
- ZHX3 (zinc fingers and homeoboxes 3)
- ZNF697 (zinc finger protein 697)
- ZNF747 (zinc finger protein 747)
- ZNF827 (zinc finger protein 827)
